Organism: Saccharomyces cerevisiae S288C
Source: Saccharomyces Genome Database phenotype annotations

Genes whose perturbation gives this phenotype (13):
- HOI1 (lipid homeostasis maintenance protein HOI1): overexpression, large-scale survey, CANBEF-13 is a 4-chloro-6-arylamino-7-nitro-benzofurazane PMID:26149982
- SRB8 (Srb8p): overexpression, large-scale survey, CANBEF-13 is a 4-chloro-6-arylamino-7-nitro-benzofurazane PMID:26149982
- INO80 (chromatin-remodeling ATPase INO80): overexpression, large-scale survey, CANBEF-13 is a 4-chloro-6-arylamino-7-nitro-benzofurazane PMID:26149982
- NOP58 (RNA-processing protein NOP58): overexpression, large-scale survey, CANBEF-13 is a 4-chloro-6-arylamino-7-nitro-benzofurazane PMID:26149982
- YEF3 (translation elongation factor EF-3): overexpression, large-scale survey, CANBEF-13 is a 4-chloro-6-arylamino-7-nitro-benzofurazane PMID:26149982
- RIA1 (GTPase RIA1): overexpression, large-scale survey, CANBEF-13 is a 4-chloro-6-arylamino-7-nitro-benzofurazane PMID:26149982
- SMT1 (Smt1p): overexpression, large-scale survey, CANBEF-13 is a 4-chloro-6-arylamino-7-nitro-benzofurazane PMID:26149982
- RPL7B (60S ribosomal protein uL30 RPL7B): overexpression, large-scale survey, CANBEF-13 is a 4-chloro-6-arylamino-7-nitro-benzofurazane PMID:26149982
- LIA1 (deoxyhypusine monooxygenase): overexpression, large-scale survey, CANBEF-13 is a 4-chloro-6-arylamino-7-nitro-benzofurazane PMID:26149982
- GON7 (chromatin DNA-binding EKC/KEOPS complex subunit GON7): overexpression, large-scale survey, CANBEF-13 is a 4-chloro-6-arylamino-7-nitro-benzofurazane PMID:26149982
- PIR3 (beta-1,3-glucan linked protein): overexpression, large-scale survey, CANBEF-13 is a 4-chloro-6-arylamino-7-nitro-benzofurazane PMID:26149982
- DMA2 (ubiquitin-conjugating protein DMA2): overexpression, large-scale survey, CANBEF-13 is a 4-chloro-6-arylamino-7-nitro-benzofurazane PMID:26149982
- CUE2 (Cue2p): overexpression, large-scale survey, CANBEF-13 is a 4-chloro-6-arylamino-7-nitro-benzofurazane PMID:26149982

Phenotype: resistance to chemicals: increased (CANBEF-13)
Parent terms: is a resistance to chemicals: increased
